Organism: Homo sapiens
Source: TFLink, small- and large-scale evidence (part 2 of 4)

Targets, continued:
RBFOX3, ALDH3B1, MAST1, VMAC, UBE2Q1, EIF4A1, IVD, ADAT2, SCAND1, MSLN, URM1, PRELID3A, LDAH, PDF, RAB11FIP3, ANAPC2, YY1AP1, CCNT2, NXPH1, ZNF350, EGLN2, CNIH2, MYSM1, ATP7A, SLC30A4,
PLOD3, SLA, RAB9B, RUVBL1, TBC1D1, GRIA4, FPGT, S100A1, ADCY9, LRRC15, RABAC1, CHGB, ZNF383, ZNF436, H2BC18, EFCAB10, IFT38, BDH2, NOL11, BICD1, IGF2R, GLYATL2, PLAT, LEKR1, SYPL1,
NT5DC2, ASPHD1, POU3F2, VAC14, RSPH4A, SMAGP, MASP1, MCM9, NMBR, CYTL1, PPP1R10, SLC12A9, SRRM3, ZNF615, CFAP65, TAGAP, EIF5B, CITED2, NEUROD1, SCFD2, ATP2B1, SOX8, FBXW2, TIMM8B, HSP90B1,
BRINP1, GOLGA3, CITED1, STAU2, INPP5A, NOL9, BRCC3, ATP1B3, UCHL5, DNAJC18, KLHL2, ZNF296, TRIM45, DZIP3, SPARC, VEPH1, ATAD1, ITGAE, MKNK1, TXN2, ADAM22, DR1, RUNDC3B, ATF7, ARID4B,
PGM2L1, STXBP6, HIF1A, DECR2, AAMDC, KAT2A, TMPRSS3, SLC35H1, LBHD1, CYGB, TNFRSF13B, KCNQ5, ELL, BMP3, BRPF3, CDC73, MAGEE1, ZNF823, ZNF268, TUBA1C, ANKHD1-EIF4EBP3, SOX30, TPM2, EDC3, GALNT10,
DNER, SCN5A, COMMD6, ATF3, PDS5B, SMYD5, SETMAR, SDR39U1, RIGI, PRPF4, KIF27, IL2, SLF2, EIF4EBP3, SRGAP1, SLC25A47, RBM5, SLC25A17, FAF1, SACK1A, PTK6, CDADC1, RDX, ACTR2, YWHAH,
SNX13, BLK, CYP2J2, PDZD8, UMAD1, ZNF189, TM2D3, THEM6, DCPS, ZDHHC21, ULK3, VWA1, ZNF397, PTPN14, ETFBKMT, MED22, ELF4, FGF19, ZNF91, FXN, DIPK1B, PDXK, KCNA6, CMTM3, RGS5,
GREM2, WDR18, MAPRE2, KAZALD1, LCMT1, LNX1, CHL1, ZNF836, CTDSP2, BIN3, IL32, PDZRN3, BMPER, SEPTIN2, MIB2, ME1, SSR4, TSTD2, CTDSPL2, CHIC2, SGTA, HACL2, SSTR5, CDK9, TMEM215,
FMC1, GYPC, SACK1B, FIBP, TM9SF4, LXN, MC5R, PRKCSH, TMEM219, ICA1L, NOM1, COQ4, ZCRB1, C8orf88, SYNPO, MTMR7, SUPT5H, FITM1, DRG1, TMEM64, UNC5C, ADRB1, SPACDR, GAL3ST3, RCOR3,
ZNF703, RECQL, MSL3, PPARD, IAH1, STOML1, CORO7-PAM16, EFNA5, MAF1, SYT10, TYMP, TSPAN19, MERTK, ADAMTS19, SINHCAF, ERLIN2, MRPS7, UBA6, ASXL1, RHEB, ZBTB12, FAM204A, SH3GLB2, HSPA5, TMC6,
PSMA4, IFT88, TMEM200C, KIF26B, NUP214, WDR55, EOLA1, CBLB, SPIRE2, NAA38, SYT7, RCHY1, KIF23, C14orf132, SPATA1, DQX1, CTCFL, GBF1, KNOP1, UFC1, ZNF790, GRAMD4, ALDH1A2, CETN3, PTRH2,
BCR, PLEKHG6, STK35, TM2D1, CNNM1, SLC43A2, TIGD1, BRD10, HINT1, PCGF5, FAM107B, BRF1, CWC25, HTR6, RBSN, USP24, ZNF77, PTPRM, LRRC4C, GPCPD1, IVNS1ABP, SRSF2, UBE3B, MTFP1, RPS28,
FAM185A, AQP10, ATG4A, PXYLP1, IPPK, DUSP22, GTPBP3, MCRS1, COQ10B, ELANE, INCA1, MPDU1, UBE2E1, PMPCA, NKTR, MLLT6, AKAP8, DHTKD1, ZCWPW2, NPHP1, AGAP1, SYN1, FUOM, RMC1, STAC,
PDZD2, CA11, TMEM35B, VKORC1L1, ZFP1, SP5, COASY, SLX4IP, TTC39B, PDK3, PRR14L, STARD3NL, TNFAIP8, COMMD7, WIPF2, NRDC, LTB4R, NAV3, STARD3, C9orf40, MAP4K3, SNAPC3, SLC9B1, C18orf54, RIMS1,
DESI1, FHAD1, MGMT, USP37, KCTD5, SPAST, RPRD1A, RNF152, XYLT2, SPATA2, BARHL1, SRBD1, SGIP1, ZNF658, UBE2A, CRIP1, PYGL, COQ5, FEV, FADS2, PGM3, SLC25A5, NDRG4, SDF2, HJURP,
PHETA1, C3orf86P, CENPE, NCOA3, CALM2, SPTB, PHF21A, ZNF585B, NEURL3, SLC38A10, EID2, TBX3, ANKRA2, AGTRAP, KIFC2, CCDC169, MIOS, AHSG, RABGAP1L, POR, ZSCAN25, SPACA6, FGF9, HABP4, RUFY1,
NFATC3, ENKD1, ARMC6, WDR93, NUDT8, L3HYPDH, PTP4A3, KDM4A, GSK3B, SLC5A3, STAM2, KCNIP1, PNPLA6, MTG2, NFIA, PPM1N, LINC02898, NUCKS1, GHSR, CINP, IZUMO2, ELF2, TMEM128, KICS2, NDUFS4,
TREX2, LHX3, SHLD3, ANXA6, SYS1-DBNDD2, ZNF654, XRN2, PIK3R3, TMEM201, ZNF285, IK, AP1M2, CDC26, ZNF746, EEF1AKMT1, IL1RAP, SAYSD1, WRN, YWHAG, BACE2, GLUL, GSDMA, SACK1H, ZNF652, TUFM,
RAB6B, ZNHIT2, BUB1, PPM1H, UBA52, NFAT5, BORCS7-ASMT, C18orf21, COPS9, RNASEH1, SLC6A17, MAT2B, SUPT6H, NFATC2IP, ERG28, CCND3, ZNF454, FAIM2, ZNF407, ZNF853, PPP6C, AVPI1, MUC1, KPTN, TRIM29,
ZNF253, PDE5A, ZBTB8B, LIN7C, MEF2A, COX14, CELF3, ARRDC2, UBR1, CCT7, RAVER1, GANAB, VDAC3, SLC9A6, STMN4, OSMR, TMEM107, RB1, PCGF1, RASIP1, SERTAD1, NSD1, CD55, PSTK, PROK2,
GNAZ, HOOK1, CHTF8, ECPAS, GRK2, AURKAIP1, METTL13, SGK3, BCL9, RACK1, RTP1, EOGT, CFAP46, DCAF15, HYOU1, ZNF70, EEF2KMT, RPL18A, GPR21, CD2AP, ELOC, KIAA0040, ECE1, ST8SIA4, MAP3K7,
TOMM7, ITIH3, SERINC1, ZNF26, TMEM196, BICC1, HUNK, CIAO2A, JPH2, TEP1, TMEM14A, F10, IKZF5, TICAM1, PRR14, ALDOC, NUDT1, CRAMP1, VPS36, ZNF789, CD79B, LRRC43, APEX1, RXYLT1, BDH1,
ARHGAP40, RAI1, POLL, KPNA1, ZNF225, ZCCHC7, KRTAP2-4, AMPD2, SENP3-EIF4A1, GOLGA8A, YARS2, TECPR2, LCLAT1, MYO5B, ZNF784, MED1, THAP7, PTPN13, TRABD, PBX4, AMZ2, TMEM205, ALG14, TTYH2, COQ8B,
ADHFE1, HTR2B, STRADB, SACK1G, ANKZF1, SAMD4B, POLR3GL, DZIP1L, DDHD2, C5orf22, VPS51, GMIP, HMGA2, PDE12, TSPYL4, KCNA1, KIF19, SEL1L, AKR1D1, IFIH1, ANO10, ACTR1B, CTHRC1, STRIP2, P2RX4,
ZC3H7B, SPPL3, E2F7, DPH2, RPF1, CFAP263, KCNK13, SH2D3A, RASL11B, MED12L, VWCE, KIRREL1, MMP16, CD164, HES6, ACVR1C, ZBTB21, CLVS2, ZBED3, RHOBTB2, ZNF48, TMEM147, TOR1AIP2, ZNF417, CCDC42,
ARL8A, PELI3, P4HTM, CENPH, LMAN2, ZBTB2, PIM1, KIF9, NMNAT1, RAB5A, TRPM4, TLCD3A, CC2D1B, STX11, PPP1CC, ZMAT3, CATSPERE, NRN1, PCIF1, HSD17B14, ZP3, KNL1, VPS13B, NUAK2, THBS1,
ARFGAP3, VPS13D, SOHLH2, VCF2, SEPTIN1, F2RL2, THSD7B, FDPS, NEU4, ING2, CNR1, CLN3, CCDC174, ZNF639, LINGO1, FBL, BOP1, GFM2, IL34, DDN, GLRX3, ARL6IP5, DDOST, ZNF808, STK4,
BAZ1A, GALT, GCDH, C8G, MROH8, ARHGAP19, PPP1R16A, GLE1, KCNH7, MSL2, FAM168B, CHST15, PIP5K1A, FBN1, UPK3BL1, CCDC184, HEG1, KAT6B, MTCH2, UMPS, CDK2AP1, AGPAT2, CDHR2, HACL1, PUDP,
ZBTB47, FOXA1, NBR1, PRKAB2, RNF180, NOC2L, GSPT2, STIMATE-MUSTN1, ZNF774, STIMATE, MLXIPL, TPP1, MORF4L1, DNAJC2, ARHGAP24, PSMB9, CEP68, ST3GAL2, CHLSN, ZPR1, NRAS, NEUROG2, MINPP1, PXMP4, FOXJ2,
IQCC, C6orf118, RPL5, AMOT, ZNF264, F7, TAF15, UBE2Q2, CSNK1G2, MEGF6, USP3, PPP1R16B, TMEM79, SPIRE1, TRMO, E2F4, MTMR4, ZNF85, CRELD1, TOP3B, UNKL, EXOSC10, PANX2, SENP8, GET4,
TTC14, SECISBP2L, TUBB2A, PLLP, SPNS1, COG2, TRMT2B, MITD1, GRB7, DNAH14, UTP4, KTN1, MEGF9, TSC22D2, CDC42EP4, SAXO5, CCDC171, TMEM208, LMTK3, TSR2, MMP11, HDLBP, GRK6, RCAN2, ALDH18A1,
HIBADH, PRXL2A, TMEM167B, RFC4, CEP170, ZNF419, TLNRD1, CLIC1, CFAP20, MFN2, ZNF850, NMNAT3, EIF2D, SMC5, BCL6B, CEP104, ZYX, EXOG, SDAD1, TRPT1, DDX18, MSX2, TRIM37, ZNF35, SLC38A6,
EIF5A, CCT2, IGFBP4, NME6, RHOC, ACTRT3, SUV39H2, PIK3C3, MARS2, BRI3, SNAPC1, H1-0, AMDHD1, SPOUT1, ALCAM, EPHA10, SSC4D, TPCN2, GGA2, GRIK5, DDI2, C1RL, HAT1, ZNF81, FAM120C,
CCDC148, MRM2, TNFRSF21, MCU, ZNF577, GPT, NFIL3, FNIP2, BABAM1, RAPGEF3, ECHDC2, HTATIP2, LEMD2, USO1, CLCC1, MLLT3, HBD, RNF43, TMEM209, RASGEF1C, RIT1, MTIF2, SOWAHD, CLCN4, TAF1A,
PDIA4, FUBP1, ABCC5, MFGE8, TMEM187, MTMR8, CLDN6, TNNC1, DGCR8, AGAP3, RPP25L, C1orf74, NXF1, COMMD9, CALCOCO1, ENPP3, NUP98, ZBTB7C, ITGB8, STXBP1, LRRC14, HMX2, RTN1, MRPL46, RBM39,
PHLDB1, UBXN7, POU4F2, ATG5, OMA1, PSMA3, FAM133A, PLXDC1, WHAMM, DOCK4, BRD1, PBK, HNF4G, MED4, PTBP1, TANGO6, ATF7IP2, CHN1, CCDC175, TCP1, NDUFA9, CPLANE1, BRD2, RNF2, HSF1,
EPHB3, PPIF, SETBP1, TSACC, SLC2A4RG, NLK, CFAP69, ADGRF3, TPBGL, WDR1, OSBPL9, CHRNA9, COPG1, MCM10, ZNF695, CYTH2, PPP1R14B, NME4, ABHD12, PEX1, GPR83, DRAP1, TBCE, MTX1, CACFD1,
LMNA, PET117, SCD, TADA2B, FAT1, HINT3, CCDC102B, MRPL40, NDUFB3, ZNF217, HPS5, SHKBP1, SLC30A9, PSMB8, EXOC7, SLCO3A1, H2BC3, C3orf80, E2F2, CCP110, ZNF292, DNAJC27, GPR156, STK38L, CEP290,
TLE4, ALOXE3, CAMSAP3, KCTD19, POC1B-GALNT4, MARCHF3, GPN1, HMGCLL1, RBM47, APOM, FOXC1, ZHX3, MAGEH1, POLI, ARC, ABCB10, ANKRD50, SPAG8, FLCN, INSRR, CDKN2A, KIF20A, SHC4, RFX3, TRAPPC6B,
GRK4, ZC3H8, ATG4B, CDCA5, LARP1, DEPDC4, PBLD, CRELD2, POLN, LDB2, TRMT10B, ANXA11, CDC34, CPT1C, TRAJ6, C11orf98, ZNF805, EIF2S1, BKGD, PRSS21, VPS13A, SLC35A2, PARP3, HEXA, SEC13,
RPS6KC1, CBL, MED25, MYADM, PXT1, RNF126, CUL4B, KLHL42, PLCG1, RIOX2, ZCCHC9, ABTB3, RAB9A, CYBA, CDKN3, ABLIM2, SLC16A14, COA5, PRP4K, KDM4B, CCDC9B, GAB1, POLR3G, DEAF1, PTDSS1,
TMC5, CUL4A, ECI2, ARHGAP31, TBX2, APBA2, FNDC3B, IFT70B, PYGB, SRA1, COPG2, H2AC7, FTSJ1, MACROD1, MRPL51, COP1, IGFLR1, CLOCK, CMC1, ZNF92, HSPG2, LDB1, GCFC2, DNAJB11, ANKRD63,
LSM2, SNX2, RPLP2, VAMP7, HTRA2, FBXL19, SKA3, ASAP3, PUS1, GARIN5A, PCSK1, SLC38A9, HECW2, DCAF5, UBALD2, TEX38, PPP1R3G, LY6K, REEP4, DEXI, DTWD1, ITGBL1, TSHZ3, TTC23, IQGAP2,
MYO1E, TMED1, ZBTB10, STEEP1, CARD19, H2AZ1, GJC3, SHQ1, GNPNAT1, UBB, ONECUT2, ZNF772, KATNB1, GPC1, BCL2L1, REPS2, TRA2B, MOB3A, TVP23C, MBOAT2, FKBP15, PCDHGA12, NUMBL, TRIM26, CHRM2,
SMARCAL1, SMARCA5, CWF19L2, ALDH9A1, AIFM2, CENPBD1P, ATOSA, IMMP2L, ACAP3, JMJD6, LSP1, JUP, RPUSD4, PAX9, RBMX, STYXL1, RAB10, MRPS35, IDE, TMEM191C, POGLUT2, C1QTNF8, PCCB, WNT3, CHD4,
NTRK2, HDAC2, SACK1D, SNAPC4, SLC50A1, LTBP1, GDPD5, ANKRD13D, MYOM3, C8orf33, KLLN, RIC3, SNORC, NDUFS1, SELPLG, ATP8B1, CELF4, VASP, LOC112694756, PLXNB1, PRKCB, SUFU, TMEM238, DISC1, KPNB1,
FUT9, SNW1, RPL18, KDM5B, DMC1, ANO9, CAPN15, MOSPD1, FUZ, ZNF219, NBPF26, COIL, ROPN1L, SLC2A10, NCK1, PLAGL2, ELF1, MISP3, EML1, MAGEL2, RPL34, TRADD, SLC24A1, ZSCAN31, FBXO15,
PHACTR2, RAI14, DMXL2, WDCP, NPM1, NFE2, AMIGO3, ATR, F12, KANSL3, KCNJ10, EFHB, TMEM129, COMMD5, HNRNPLL, NDST2, ZNF860, CORO1B, FEN1, HSP90AB1, PPP2R2D, TBP, IMP3, SLC8A2, FBXO48,
OGDH, INTS4, FCSK, DPH5, GPLD1, FLAD1, GABARAPL2, MNS1, OSR2, STX1B, FHIT, LRP10, TONSL, SPTBN4, P4HB, NDUFB10, CIBAR2, SRSF5, KBTBD7, FHDC1, PIGW, PCBP2, POLR2L, C4orf36, CA1,
RBCK1, HDAC8, RSPRY1, SCN8A, ARHGEF2, SLC35G6, WNK2, ZNF704, GLIPR2, SH3BP2, KCTD2, MAGI1, TAPBPL, PCDHAC2, PEAK1, YEATS2, SLC35E3, HARS2, SNU13, RGS12, CLTC, PCMTD2, MACROH2A2, PDE3B, GABPB2,
RNF166, PRH1, IKBKG, GTF3A, RGPD2, IL10RB, SEPTIN7, TNNT2, GOPC, NRP1, CD81, DCLK1, METTL5, ERN1, UBXN2B, CDC42EP2, C11orf71, GALM, CARHSP1, COG6, CARF, SERAC1, SBK1, AMER2, FBXL8,
HELZ, TAFA2, KIRREL3, IGSF8, IGFBPL1, ATP8A1, PXMP2, GPC2, PRKCI, SZT2, ZNF224, STXBP4, CSNK1G3, TOPORS, TMEM171, PCNA, EXTL2, SHARPIN, SMC1B, CNOT1, RNF19A, APAF1, CHRNA4, UBE2D1, CTR9,
SCNN1G, OGFOD3, GAL3ST1, OAF, ATP13A1, MTRF1L, MYLK, SYNGR2, ASH2L, RERG, ARPC2, PEX7, VNN1, TMEM106B, TDP1, IFT54, SCGB3A2, ZSWIM1, RECK, PTCH1, DUSP3, MAP2, NT5C3A, MFAP3L, DNAJC19,
BBC3, DDX6, DCUN1D5, C2orf69, FOSL1, RALYL, PIGH, MTO1, PLCD3, NT5C, ZMYM3, SPCS2, ZNF317, EIF3B, SIPA1L3, CISD2, RHOG, CAMK2D, ECE2, C22orf46P, ZNF354B, ANGEL1, SH3RF1, NIT1, SKIC2,
PSMB3, MAN1A2, SMURF1, MT1X, ARL16, MON1A, TERF2, ZNF649, KCNA4, CDKN2C, RND1, BARD1, EVPL, GRID1, CHAMP1, ESR2, RYK, EIF4B, JAK3, PLSCR4, USP35, LOC102723971, TMEM212, COX7A2, CNIH1,
ZNF598, DGKK, SERINC4, E2F6, CLMP, NUFIP2, PPDPF, ZNF234, MBD1, N4BP2L1, TPP2, MOXD1, UBXN8, SHF, ANKRD20A4P, H2AC18, ZC3HAV1L, TSPYL1, PLEKHH1, TMEM95, KCNB2, DRC9, PPT1, RPL36A, IL13RA1,
TUBA1A, NAA80, MCM2, SCMH1, RAB3GAP1, METRNL, NBEAL2, C22orf39, NID1, PGRMC2, OSTF1, HECTD1, CBFA2T3, FGD1, PDE4D, LMAN1L, FANCB, CEP89, MBD3, ARMC7, RTL8C, COPA, EMC2, TTC17, IRF2BP2,
RGS4, ZNF593, PDP2, EARS2, MTRFR, TCEAL9, TMEM50A, IKZF3, KANK1, PPFIA2, PKMYT1, ISCA1, WASHC3, LRCH4, CSTF2, SEPTIN11, TOP6BL, DAP, HPS1, STXBP3, VLDLR, EXD1, COMMD1, CPXM1, CCDC80,
CXXC1, ARMCX5, LONP2, AIMP1, RAB11FIP2, MMP17, CHRD, STAR, TNFRSF1A, TOP1MT, NTSR1, MCF2L, RLIG1, LARS1, CEP126, ZNF107, TVP23B, PHB1, SGMS2, PRMT2IP, OXSR1, EME2, SEC14L1, RNF112, CHRNB1,
CCHCR1, IP6K2, PCDHB3, MFAP2, ATP6V1D, PRELID1, PSMD12, ARHGAP20, IFNAR2, ITPRIPL1, DEPP1, NAP1L1, FRMPD1, CHCHD5, IFI6, KIAA1217, KDM2A, PDGFA, STAU1, RAC1, PGM1, DGAT2, DHX35, FAM241A, RSPH6A,
SH3BP5, STPG3, DPP8, CARD10, DDA1, ADPGK, MET, SRM, LY6H, ACTR3B, TPD52L2, CDC27, TNFRSF11B, SH2D7, GPSM2, TARS1, STKLD1, LCN12, PTPN5, ZNF134, ITPR2, EYA3, ZHX1-C8orf76, PPM1J, CEND1,
EBF4, NOB1, PLA2G4B, MOK, MYO5A, SIX6, TRIQK, HELQ, PHF10, SLC11A2, MCM3, GINS1, FRMD8, COA6, SYT3, CCDC159, SHD, YTHDC1, PLAU, JUND, DDX28, GCC2, STMN2, HDAC1, RPS18,
GNPTG, FXYD4, OGT, MRPL33, KIF21A, PSPC1, PIP5KL1, STYX, ZMAT2, TMEM120A, NBPF11, ZNF136, PLA2G4C, MTIF3, POLR2G, FAM161B, ZFYVE16, GOT1L1, RASGEF1B, SLC5A9, SNX17, DRC12, SLC9A1, SLC12A8, MORC4,
RABGAP1, FAM227B, FASTKD2, PIEZO1, DNPH1, ZNF44, JDP2, ZSCAN22, KCNG3, INTS8, PUS7L, ARID5B, ZSCAN23, TPCN1, KRTAP2-3, SLC44A3, DYNLT3, MAP7, ERBIN, USP42, EEF1A2, SEC16A, TRIM21, HDAC9, GTPBP2,
YPEL2, RBM43, PSD, RFX8, RPL37A, SYCP2L, ZNF146, ZNF143, TCEANC, PLS3, HAUS3, ABHD3, RPSA, TRIM2, CDCA7L, PIGT, FMNL3, CBLN3, PPAT, MFSD6, DIS3, CYBRD1, KCNJ4, ATXN10, CHMP7,
BIRC6, EFNB3, ST6GAL2, TRAPPC2, ABCA1, BUD13, ORAI3, RNF32, RAP1GDS1, RPL15, RICTOR, MINAR1, DDX50, CHCT1, FGA, MOGAT1, LRRTM1, AREG, PRMT3, UCN, RPL17-C18orf32, AOPEP, FITM2, FOXK2, COL4A2,
MAP1B, HOXC11, GPRC5C, SLC25A10, POLDIP2, UNC50, SEPTIN10, PLXNB3, HEY2, DENND1B, PSIP1, PIP4P1, NECAP2, S1PR2, GPR39, TAGLN3, ARRB2, CDC42BPG, SLC7A6OS, MED13L, PLCXD3, ABHD13, GCNT2, PDSS2, CAP1,
C8orf76, MRPL45, KHDC4, DTL, ADIRF, IFNGR2, GREB1, RPS10, ATG16L2, CEP85, LYRM2, ZNF331, H1-2, MASTL, PIGA, PPM1A, CAPS, ZNF284, GLRX, FAN1, HPCAL4, RBP5, ADCY5, POLR1E, ERFE,
PRDX5, ANKFY1, DIRAS1, ORC5, ZNF771, UGP2, CCT3, CRTC2, WDR24, CS, CSRNP2, WHRN, TYK2, LRRN1, WNT11, ZNF347, MRPL36, WDR6, CIRBP, GINS3, IL13, HIP1R, GSK3A, MPV17, ZFP36L2,
RUBCN, POLR2J3, PPT2, SMIM14, ZZZ3, TRIM46, ABHD14B, ARHGDIB, LRR1, ASL, HLA-DMA, SNX4, CCDC87, AKIP1, ARPIN-AP3S2, KANSL2, ANKRD54, IL17RB, PKP4, AHSA1, NAA25, USP7, ABL1, CDC20B, CRTAP,
VPS25, NEMF, MTARC2, TTC3, BANF1, UQCR11, ZCCHC2, POGLUT3, AJUBA, AP4B1, MGME1, ZNF227, SENP3, CD59, SGPL1, LYPLA1, YPEL4, SSBP3, GDF15, DNM1L, DUS1L, BBS10, PROCR, PEX3, ATP6V0E1,
HAPLN1, INTS2, NGDN, TRIM52, TMEM185B, EHBP1L1, IDNK, RARG, HIVEP1, LIPA, RGMB, ZNF518B, TMEM260, ANKRD13C, TZMP1, DIP2A, MPC2, PKP3, PACS1, EPOP, ITGB4, ZSCAN32, ZNF212, AAAS, MTX2,
IGFBP5, RPS27, USPL1, MRNIP, KCNAB3, DNAAF1, BTG3, LRRC56, C20orf96, DEK, RAP1GAP, ESCO1, CRB1, DMAC2L, IPO13, AP2B1, WNT2B, SH2B3, UPP2, EIF2B5, TMED3, ANKRD16, GPAM, PGM2, TBC1D7,
DDO, NAP1L2, MMS22L, CD99, UBIAD1, H2AC12, CLCN3, MN1, RALGPS2, RPF2, MTA3, RGS14, VWA5A, DDAH2, MYO9B, SETD1B, ZBTB6, CDR2, HRCT1, NEK4, MVD, FKBP2, SLIT2, B4GALT2, CARM1,
PFKFB1, SHMT1, FOXO3, CFAP47, EGR3, MAPK8IP2, BAZ2B, ERMP1, CYCS, KCNC1, SDHB, TTI1, NEO1, LIPE, OR13J1, NXNL2, GBX2, CCNA2, CLCN7, FADS1, RSPH9, TRAK2, NTAN1, LINC03040, TINCR,
CROT, DISP3, KCTD13, MOCS3, SLC26A11, PLPP4, TAS1R1, RNF182, PHYKPL, NPLOC4, HS2ST1, ZNF558, IPO8, EEIG2, SCHIP1, INA, SLC35E4, NCAPG2, TOR1A, CDK10, LRRC10B, NCAPH2, CAST, METAP1D, MICAL2,
SDC3, COL20A1, MBNL1, RSAD2, ZNF304, TLK2, OSBPL6, ZNF69, CDC14B, RHBDD1, TTLL9, TLX3, PLEKHJ1, TGIF2, TFCP2, CELSR2, AGO3, RBM4, ST6GALNAC6, PCDH12, ZNF552, HHAT, CREBZF, RAB22A, ARHGEF26,
PPHLN1, HNRNPL, COPS2, GFOD2, CASP7, CACHD1, LPCAT4, MBOAT7, CCDC22, TNPO3, MON2, NUP205, ZNF239, HSPB1, POLR3C, LRP3, RGP1, DERPC, CTPS1, CMC2, FAIM, PPP1R3D, CRMP1, TNFRSF8, ATP5PB,
LRRC59, ZNF763, RAD9A, ITPRIP, NBPF1, SPTLC2, CCNL1, IKZF4, RABEP1, SYS1, RGS16, SMARCA2, LANCL2, ADSL, PIK3R1, MORN5, FAM171B, TGIF1, PPM1G, WDR86, PSMB7, ATXN1, TELO2, METAP2, MAP3K21,
NEFL, NDUFA10, RSL24D1, CAPZB, RMDN3, PPP6R2, ZNF684, TGFBRAP1, SLC28A1, USP6NL, PANX1, HERPUD2, CELF6, CAVIN1, SNCA, RGMA, GABRB1, CTXN1, INTS13, KLF15, EIPR1, AP1G1, SEC23IP, BRMS1, POLR1B,
SERPINA11, ZNF781, NEK8, FAM234B, F2RL1, YY1, KPNA6, CDV3, DENND6A, SERPINI1, APCDD1L, CIRSR, EIF2S3, MEAF6, NLRX1, REXO1, CACNA1S, TLN2, MTOR, RBL1, USP22, ASPNAT, FOXM1, ASB3, MTBP,
PHF7, TCEAL7, LSM12, TIGD3, CCDC57, ODF2L, ZNF773, USP43, PARM1, GPR135, EED, TSSK6, SYNC, CPSF3, TLCD1, SRD5A1, NDUFS2, CDC42BPA, ZFYVE9, HMG20B, PTPRN, PALD1, RASSF2, ZNF324B, ATP13A3,
STARD10, ZNF195, ARPP21, TLE6, AK2, KMT2D, FBXW9, CNTD1, FOXQ1, SLC5A11, NEURL1, ZNF525, SPTY2D1, GOLM2, NAGLU, ACTG1, SENP6, NSL1, CCN5, ZNF346, ANKUB1, ZNF594, COL2A1, GPBP1L1, HARS1,
LEPROTL1, BUD31, RPS6KA6, TIMM10B, ZNF516, CYLD, SOCS1, CPLX3, GPR155, GARRE1, PBX2, CSNK2B, CWC22, NOG, B3GLCT, RNF4, SAP30L, SMG5, LRRC17, THAP3, NBN, DCAF13, GPSM1, LMF1, CFAP299,
COLGALT2, MYO7A, MAPK8, POLR2I, ALG1, METTL6, PIGY, ZNF444, CBARP, LTBP3, RASSF4, IL11, SMYD4, NELFCD, USP16, MED23, SLC66A2, SART1, MIER2, SYNGR3, TLX2, SEC61G, CSNK1G1, AGPS, MSANTD3,
GNB2, ATOH1, ZBTB8A, ATRNL1, FNIP1, ASDURF, XKR5, ERCC6L, CASC3, RPS3, UCP2, EEF2, RAD17, KDM7A, TM4SF19, TFAP2A, ZNF16, ANKRD36, HOXA1, SLC75A1, HECA, RNF208, ASS1, STT3A, SULT6B1,
TAF4, FHL1, HSPA4, ANG, POMGNT1, SLMAP, BRAP, TBXA2R, ZNF432, HABP2, BMI1, PRPF19, BLTP2, FAM135B, CD2BP2, IGSF9B, RBMS2, TIMP1, NAPRT, FKBP10, ELP4, CBFA2T2, UBE2D3, BTK, ACACB,
SOD2, ZNF486, APOC1, FRAT2, RPAP2, GLO1, DOCK11, DUS4L, ZNF319, MSRB2, DLG4, CFAP70, LARGE1, TRIB2, TSSC4, YES1, ADIPOR2, CCDC134, RXRA, ZBTB1, RELCH, SLC1A4, RALGAPA1, FRS2, GYPE,
CCDC68, CA8, DHCR7, CCAR2, NME1, TYW2, PEX5L, DHRS11, RHBDD2, CLINT1, RBBP9, RPS6, PPP1R12C, ZNF688, ZNF638, LDHB, ERLN, POC1B, RNF111, PPRC1, GPRIN1, FAM120B, ODAD4, NSUN2, GOLGA8B,
GFRA3, NTN3, ATAD2B, IFIT2, ISY1, BCAM, UQCR10, NANOS3, FAM13A, ZNF277, OPRL1, ZNF687, RESP18, TMEM164, FHIP2A, MRM1, RITA1, FGF8, CCNJ, ALDH4A1, LARP4, HDAC6, ZNF780B, EVPLL, AS3MT,
PAAT, PRIMPOL, CHAC2, VPS37D, EID3, CCDC28A-AS1, SPAG1, RPGRIP1L, ZNF787, NIPBL, METTL1, TMED10, CLDN23, ZNF213, KLHL20, XPR1, NSUN7, NME5, TMEM80, C16orf86, ACTN4, KCNH1, ABHD17A, CIAO2B, BLOC1S5,
PRR16, PPP2R2A, IQCE, PCGF6, NAA30, ELP6, STRIP1, SPRYD7, LDAF1, ABCD3, PTPRH, LPCAT1, PXDC1, TNRC6B, ARPC1B, HNRNPUL1, DERA, NAIF1, TEX54, TMEM200A, MRPS21, RPE, YBX1, OGFR, SVOP,
CDK16, CLDN16, CDK11A, ST8SIA2, DCK, TICAM2, RHEBL1, SLC35A4, SMO, H2AC11, SNX11, EZR, PPAN, VPS16, SEC63, YIF1A, CNN2, PGBD3, ZNF442, EPHX1, TWSG1, DNAJC4, SPATS1, ZNF562, MAP4K2,
NEBL, TIGD5, FARSB, ELK1, ARK2N, TMEM106C, IGF2BP1, SCAMP1, GCHFR, ATP11B, TUSC1, PHKA2, H2AZ2, DPYSL3, ANKRD35, PARP14, SLC35F5, SP1, ARFGAP2, EFCAB11, ZNF433, FLYWCH2, DNAJC30, MYL6B, TENM3,
IL2RB, CTSV, CFAP96, CR1L, DBX2, APOBEC3B, GOLGA7, NDP, CHIC1, CEP120, STK16, GPRIN2, RPP40, RIPK2, PDCD6IP, FUCA1, LGR5, NPAS4, NDUFB11, LRRC36, TIFA, ADO, CEP78, LTV1, LRATD1,
TBL1Y, SLC25A30, TMEM258, NSMF, ELAC2, POLR1C, UBR5, RFX2, PIF1, GAA, ACAA2, ATXN3, PMEPA1, PECR, CWC15, RALBP1, PTCD1, PLD3, GNMT, NIFK, C2orf15, PARP6, NTMT2, BET1, SENP7,
VARS2, UGT8, ZNF587B, CH25H, IL18R1, KIAA1328, H2BC12, KRT18, PDAP1, HCFC1R1, CBLC, ADAMTS6, MYL12A, NPM2, TMEM121B, MRPS26, ZNF569, DTX1, PSMB10, TMEM14C, TOMM70, ZNF141, ZNF671, PSMC5, SEMA4A,
CHMP5, DIAPH2, VEGFB, LARP7, BLMH, IQCH, WARS1, CADPS2, RPL7L1, PDE8A, COX18, LCA5L, ITPKC, INTS11, PALMD, ERF, APBA3, BPIFB2, CUL2, SELENOM, MGLL, ADGRL3, COL4A4, TIMP2, ELOVL3,
NCOA2, AP3S1, PNRC2, SNRPD3, NFASC, CASS4, MCM5, EIF2AK3, MANBAL, GSTA4, CPLANE2, FBXL12, ANKRD34B, LYPLAL1, TGDS, PLEKHA1, GCAT, NDUFS6, CCDC126, RAB31, KLC2, ZNF214, NR1H2, LRRC58, CAMKV,
DOC2A, PRPF31, ASTN2, RPP25, ADGRE5, SLC39A14, CPNE9, HECTD3, ARL14EP, ARL3, TKFC, KBTBD11, FBXL13, SIRT1, SRSF6, CDKL3, NFATC2, DTWD2, DDIT4, RRP8, H3C1, GRK3, ATP7B, POLK, FBXL22,
MRE11, RPL17, RIPK4, RFC1, MYO10, ETV6, GCN1, FBXO36, DSCC1, C6orf132, MRPL37, TPT1, ZNF384, NIPSNAP2, BTBD10, CENPV, CRISPLD1, MAFK, UBE2D4, KIF18B, MPHOSPH9, AARS2, TROAP, NTF3, MMD,
FHOD1, EFNB1, FGF14, JMJD8, CHAC1, ATP5F1E, NUDT12, HNRNPUL2, EVI5, ZNF570, ZNF286A, PLXNA4, DLGAP3, HMGN1, ZFHX2, COX11, CHRDL1, PQBP1, SART3, MTCL1, OGDHL, MOSPD2, TTC13, PLXNC1, ATXN1L,
MIGA2, ADAP2, PSMD9, ISL2, KCNK9, SRCIN1, IGFL4, CRPPA, TRIM65, SNX19, DDB2, HNRNPU, TERT, SEC24A, GSR, CYP1A1, KLF10, GART, ATAD5, POFUT1, CNOT3, CEPT1, POLR2H, PIGC, RNF216,
XPNPEP3, MVK, LAMTOR5, MTLN, DLG2, UBE2H, GLRA3, CR2, MRPL3, PKNOX1, RAP2A, PRRT2, GUCY1B1, BRSK1, PDE10A, GJD3, SP4, DCLRE1B, SLC2A9, RASGEF1A, EFNB2, RFX1, LAMTOR4, RPAP3, DUSP13B,
GPD1, SMARCC1, PANK4, C1orf50, FER1L5, KCNT2, PDE4DIP, GSS, IL15RA, PRPF3, ZNF20, RSBN1, PLEKHG5, CXADR, ARL13B, TMEM9B, KLC4, MAP1A, PIGK, ANGEL2, LRTOMT, GADD45GIP1, NOVA1, GNAQ, BCLAF1,
THADA, EMC10, CHST7, AHDC1, DRG2, TIGD4, ZNF521, IQUB, WDR83, SH3BGRL2, SLC27A5, C19orf73, GPRC5A, BIVM-ERCC5, IPO4, ATP6V0D1, RTRAF, RIOK1, RHCG, NEURL1B, PMM1, SLC25A44, ZNF460, AP1S3, RSPH14,
SCX, RTN2, SURF1, METTL15, ARNT, KMT5A, CRACD, MTFMT, GNG7, SMIM8, ZNF706, ANXA2R, ATG12, PEDS1-UBE2V1, ESCO2, TESK1, ALDH7A1, PCM1, SMC4, ZNF572, MYO1C, BPNT1, ADAM23, TEX9, PLEKHA3,
NDUFS7, ABCF2, SRRD, EEF1AKMT4, ATP8B4, COPS6, SEMA3B, MVB12A, DNAAF11, ATG16L1, ZMIZ1, SMC6, CASTOR3P, CHEK1, NDUFC1, NOMO3, CCDC43, F3, USB1, MDP1, PTPN3, CAT, UBE3A, CBR4, RHOT1,
NUDCD1, KCNIP2, ASCL5, EVA1C, NRIP1, MGRN1, HBEGF, EBPL, DCSTAMP, ZFP91-CNTF, RNF11, C6orf47, PLEKHM3, PARK7, KDSR, ZNF618, YIPF1, UCK1, PARD3B, GCLC, DCUN1D3, BROX, GTF3C6, ZXDC, TIMM17A,
LAMTOR3, MB, ZNF83, C19orf48P, FN3K, ADAR, TCAP, MDK, RORB, PPID, RAPGEF1, TBC1D20, CBX8, IFNGR1, UBLCP1, METTL25B, SGSM3, QTRT2, APH1B, PPWD1, POMZP3, PSMC3, KLHDC2, OSBPL5, ATP5MJ,
S100PBP, PSMD13, SLC6A8, CTSA, RAB3B, TMUB1, GLS, EIF1, LRRCC1, MICU3, ENTPD5, MBTPS2, PIWIL1, CAV1, ICAM4, PRPF40A, ACBD5, SMARCB1, RTL8A, CBR3, REV3L, LGI4, UQCC5, RNF123, C17orf58,
THBS3, POLR2C, RASL10B, ARHGEF3, CDC20, MRC2, DCTN6, TMEM69, ANGPT2, LMLN, FNTA, PTBP3, STX16-NPEPL1, ACTA2, FGF11, NMU, TIMM50, EZH1, SEMA6C, GK, PBX1, TPM4, KCTD10, SETD2, COL19A1,
SEC24B, PSMG1, MAP4K1, PRPF18, TRIM59, MARK4, SPINT2, TMEM242, PTP4A2, GLI1, ICA1, VCPIP1, RPL29, DYNLT2, MRPS28, ZNF551, APOLD1, COMMD2, ATG4D, EDRF1, SMCO4, RPL12, CTNNAL1, CADPS, ADCYAP1R1,
ARV1, NDRG1, ANKRD33B, PNMA8C, CCNA1, CASK, MROH6, KRT8, PRKRA, MIIP, DAP3, EEF1D, SNAI3, JAKMIP2, PFKFB2, FMO5, GREM1, SUCLA2, NUP133, EPHB2, LRWD1, ANKMY1, TST, SCRN3, KNSTRN,
TEX264, EDIL3, VPS54, UBE2G2, IFT70A, OFD1, MYL11, DIO1, LRRC40, H2BC26, DGKD, LOC402624, SEC24D, SLC6A11, NFU1, SNRPC, ROR1, ANTXR1, ABI2, TREX1, MED16, GALNT18, ALG11, DNAJC25, RPL13,
SLC22A4, EPS15, TNFAIP6, CNOT12, NONO, NTMT1, HMGB1, ZNF316, CNBD2, CLSTN1, GPBAR1, PTMS, ANGPTL4, AMER1, OSBPL10, GRPR, PDLIM7, B3GAT2, TXNDC17, POMP, TRIL, PTH1R, S100A2, PAM, TRIM36,
RNASEK, FAM81A, RPS10-NUDT3, RHBDF1, SPAAR, WDR33, SLC13A3, TSC22D1, HMBOX1, TMEM233, TOX, GTF2H1, LRPPRC, NSUN4, VPS18, CLDND1, IL17D, NOTCH2NLA, ARHGEF17, HDGF, PTPRE, BTF3L4, CDIP1, IRAK4, TUBB2B,
PTGER3, CCDC85B, EPRS1, TNRC18, MAGOH, TOR2A, TMEM256-PLSCR3, STX18, UBE2F, CACNG2, TSFM, SNX1, PLAGL1, NECAB3, NDOR1, LPCAT3, MRPL19, CELF1, ABHD10, CCDC150, RBBP4, REC8, HARBI1, SULT2A1, SPRED3,
ERCC5, SCAMP4, DNAJB13, CCDC33, MBOAT1, RELT, SUPT16H, FOXN3, SDE2, KLHL28, PDE3A, SLIRP-OT1, HUWE1, ABCB6, IGFBP6, GDE1, RPS21, FKTN, ANO8, HNRNPA0, ASPHD2, ELOB, EPHB6, MRPS30, TAF12,
COG1, GRN, PDK2, MNMIP1, CILK1, TOP2A, UBXN4, NUDT21, TPPP3, SPIB, RPS5, RARS2, NMB, TFAM, ZFYVE27, GLRA1, GNG4, E2F5, PAWR, ZNF675, RPL23, TUBE1, SP140L, PTPN1, NPL,
TPGS2, MRTFB, SLC49A3, CNGA4, YIPF3, TRIM16, SAMD15, RAD23B, RINT1, TMEM87B, ARHGAP32, ADGRB3, RGS6, PSMC6, SLC22A23, NOL4, ZNHIT6, BCKDHA, CUL7, MRPL54, SHCBP1, ARL15, ADORA2A, VEGFC, BPHL,
IFFO1, CD63, ZFP42, HAP1, ABCA7, LETM1, PAXIP1, WDR5, MYOM1, GGPS1, DDRGK1, ANGPTL6, TMCO1, WNT2, FAAP100, RELA, CNTNAP5, C2CD4C, ANKRD11, MYH9, SYNRG, KIF6, ARHGAP10, SYNJ2BP-COX16, VDAC1,
MRAS, PHB2, RUNX1T1, TRIM32, FHOD3, S100A16, MORC2, UBE2C, TEAD2, RAB1A, HNRNPH1, VAT1L, PIKFYVE, TLCD4, SOD1, IGF1R, HTT, KLB, ZFP41, COX20, SNX21, FICD, L3MBTL1, MOSMO, MTCL2,
SCN9A, MAP2K3, ZBTB26, TMEM39A, SCAF1, SCN3A, LRIG2, RAD51C, NHERF2, TMEM87A, CAB39L, EPB41L5, LRRC41, PALM2AKAP2, BPNT2, TSR1, MAP2K7, FANCG, SETX, SEMA3F, LCA5, OMD, EXOSC1, FAM20B, POT1,
KISS1R, DGCR6L, SLC27A3, TEAD1, BCAP31, ZUP1, KNDC1, PHF3, DNMT3B, RNF44, NETO2, NABP2, LOC730098, EXTL3, ACOX3, NOP14, CRADD, PSENEN, C8orf48, MIEF1, TLR2, JAKMIP1, SNX10, LMAN2L, ADRA2C,
TTLL10, INSYN1, NARS2, B4GALT7, GMNN, ZBTB25, LRRC74B, RFFL, LRP12, CSTB, KLHL11, MCOLN2, PRDX2, CCDC181, PSMC3IP, PTPN12, TRAPPC6A, FBXO11, NEK3, MIEF2, ZDHHC8, KIF18A, RLIM, UNC5A, CAND1,
SNRNP70, RIMBP2, ZNF646, STK17B, PIK3C2B, FUT4, ITPA, BMP8B, LPIN1, EML2, MTPN, KIZ, NUCB2, TRAPPC2L, ZNF449, TSC2, MYO5C, MAPKAPK5, NUCLEOLIN, DCAF7, RB1CC1, PDCD6, KDELR3, FOXF1, OXCT1,
NUTF2, ZNF501, ZDHHC6, ZNF326, NRGN, ZMYM4, YTHDF1, FLNA, GAN, COMMD3-BMI1, RRBP1, ACADVL, CFAP57, ZBTB20, CTU2, EIF1B, VIPR1, CXorf58, POU3F3, ICAM3, MCCC2, NOAZFP, HOMEZ, ANKRD53, INAFM1,
BLVRA, GID8, NAA40, RAD21, APC, RPS8, BSG, TC2N, MIS18BP1, SMC1A, AKR1B15, NFATC1, HBP1, PPCS, TP53I11, PITHD1, COMMD10, ERLIN1, LITAFD, ZBBX, PIN1, PVALEF, PMF1, TCERG1, AHCY

Transcription factor: MXI1 (MAX interactor 1, dimerization protein)
